Gene list: LS513
Species: Homo sapiens
Database: Harmonizome dataset CCLE Cell Line Gene Mutation Profiles
Description: disease: colorectal carcinoma (Cell Line Ontology, CLO_0007407)
Set type: cell line
Association: gene-cell line associations by mutation of gene in cell line
Measurement: gene mutation by hybrid capture sequencing

Genes (84):
- BMPR2 (bone morphogenetic protein receptor type 2)
- KRAS (KRas proto-oncogene, GTPase)
- ROR1 (ROR family WNT receptor 1)
- TRIM33 (tripartite motif containing 33)
- PAX3 (paired box 3)
- FLI1 (Fli-1 proto-oncogene, ETS transcription factor)
- HERC2 (HECT and RLD domain containing E3 ubiquitin protein ligase 2)
- NCAM1 (neural cell adhesion molecule 1)
- TCF21 (transcription factor 21)
- ADAMTSL3 (ADAMTS like 3)
- DLC1 (DLC1 Rho GTPase activating protein)
- MUTYH (mutY DNA glycosylase)
- CDK13 (cyclin dependent kinase 13)
- ADAM28 (ADAM metallopeptidase domain 28)
- PDE4DIP (phosphodiesterase 4D interacting protein)
- MAPK14 (mitogen-activated protein kinase 14)
- RAF1 (Raf-1 proto-oncogene, serine/threonine kinase)
- STK31 (serine/threonine kinase 31)
- CTBP2 (C-terminal binding protein 2)
- RPS6KA6 (ribosomal protein S6 kinase A6)
- HDAC4 (histone deacetylase 4)
- SMARCA4 (SWI/SNF related BAF chromatin remodeling complex subunit ATPase 4)
- TLN1 (talin 1)
- PAPPA (pappalysin 1)
- TNFSF10 (TNF superfamily member 10)
- ILK (integrin linked kinase)
- YES1 (YES proto-oncogene 1, Src family tyrosine kinase)
- MAST4 (microtubule associated serine/threonine kinase family member 4)
- TEC (tec protein tyrosine kinase)
- HECW1 (HECT, C2 and WW domain containing E3 ubiquitin protein ligase 1)
- EPS15 (epidermal growth factor receptor pathway substrate 15)
- CLTCL1 (clathrin heavy chain like 1)
- CHIC2 (cysteine rich hydrophobic domain 2)
- NPR1 (natriuretic peptide receptor 1)
- NEK2 (NIMA related kinase 2)
- SIK3 (SIK family kinase 3)
- MAF (MAF bZIP transcription factor)
- DACH1 (dachshund family transcription factor 1)
- MGA (MAX dimerization protein MGA)
- NEK10 (NIMA related kinase 10)
- UBE2O (ubiquitin conjugating enzyme E2 O)
- TPR (translocated promoter region, nuclear basket protein)
- MAP3K4 (mitogen-activated protein kinase kinase kinase 4)
- EDNRB (endothelin receptor type B)
- FBN2 (fibrillin 2)
- MECOM (MDS1 and EVI1 complex locus)
- TGFBR1 (transforming growth factor beta receptor 1)
- PIK3C2G (phosphatidylinositol-4-phosphate 3-kinase catalytic subunit type 2 gamma)
- MYLK (myosin light chain kinase)
- RAPGEF2 (Rap guanine nucleotide exchange factor 2)
- ROBO1 (roundabout guidance receptor 1)
- BCL11A (BCL11 transcription factor A)
- BRD2 (bromodomain containing 2)
- RPS6KA5 (ribosomal protein S6 kinase A5)
- NR1H2 (nuclear receptor subfamily 1 group H member 2)
- OBSCN (obscurin, cytoskeletal calmodulin and titin-interacting RhoGEF)
- GUCY2C (guanylate cyclase 2C)
- RECQL4 (RecQ like helicase 4)
- SHH (sonic hedgehog signaling molecule)
- CEP43 (centrosomal protein 43)
- NEK3 (NIMA related kinase 3)
- BCR (BCR activator of RhoGEF and GTPase)
- NUP133 (nucleoporin 133)
- PRKDC (protein kinase, DNA-activated, catalytic subunit)
- ACVR2A (activin A receptor type 2A)
- ADAM17 (ADAM metallopeptidase domain 17)
- FMO4 (flavin containing dimethylaniline monoxygenase 4)
- CARD10 (caspase recruitment domain family member 10)
- TTN (titin)
- BRAF (B-Raf proto-oncogene, serine/threonine kinase)
- PDGFB (platelet derived growth factor subunit B)
- AKAP9 (A-kinase anchoring protein 9)
- CHD1 (chromodomain helicase DNA binding protein 1)
- NCOA3 (nuclear receptor coactivator 3)
- NOTCH4 (notch receptor 4)
- GRIA3 (glutamate ionotropic receptor AMPA type subunit 3)
- KAT6B (lysine acetyltransferase 6B)
- ALK (ALK receptor tyrosine kinase)
- ITPR2 (inositol 1,4,5-trisphosphate receptor type 2)
- ADGRB3 (adhesion G protein-coupled receptor B3)
- UNC13C (unc-13 homolog C)
- MAML3 (mastermind like transcriptional coactivator 3)
- FGFR3 (fibroblast growth factor receptor 3)
- VEGFC (vascular endothelial growth factor C)
